microRNA set: RNA polymerase II complex binding (GO:0000993)
Species: Homo sapiens
Database: miEAA, GO Annotations indirect mature

microRNAs (901):
hsa-miR-6733-5p hsa-miR-6869-5p hsa-miR-342-3p hsa-miR-362-5p hsa-miR-8075 hsa-miR-4265 hsa-miR-186-5p hsa-miR-548k hsa-miR-23c hsa-miR-5010-3p hsa-miR-16-2-3p hsa-miR-4295 hsa-miR-520a-5p hsa-miR-548ae-5p hsa-miR-646 hsa-miR-3941 hsa-miR-1253 hsa-miR-377-5p hsa-miR-98-5p hsa-miR-217-5p hsa-miR-3190-3p hsa-miR-6508-5p hsa-miR-3945 hsa-miR-6133 hsa-miR-6511b-3p
hsa-miR-6128 hsa-miR-6808-3p hsa-miR-6130 hsa-miR-4639-3p hsa-miR-6807-3p hsa-miR-221-3p hsa-miR-3691-3p hsa-miR-5691 hsa-miR-6859-5p hsa-miR-3925-3p hsa-miR-183-3p hsa-miR-151a-5p hsa-miR-519b-5p hsa-miR-23b-3p hsa-miR-26b-5p hsa-miR-6851-5p hsa-miR-302f hsa-miR-3135a hsa-miR-328-3p hsa-miR-3688-3p hsa-miR-4714-5p hsa-miR-7977 hsa-miR-4301 hsa-miR-345-3p hsa-miR-8082
hsa-miR-3127-3p hsa-miR-507 hsa-miR-4505 hsa-miR-6811-5p hsa-miR-598-3p hsa-miR-16-1-3p hsa-miR-5192 hsa-miR-875-3p hsa-miR-6880-5p hsa-miR-331-3p hsa-miR-1233-5p hsa-miR-1270 hsa-miR-4322 hsa-miR-29a-3p hsa-miR-1343-3p hsa-miR-6875-3p hsa-miR-4665-5p hsa-miR-30e-5p hsa-miR-616-5p hsa-miR-32-5p hsa-miR-4509 hsa-miR-628-5p hsa-miR-627-5p hsa-miR-6835-3p hsa-miR-4436b-5p
hsa-miR-6077 hsa-miR-542-3p hsa-miR-148a-3p hsa-miR-373-5p hsa-miR-6780b-5p hsa-miR-424-3p hsa-miR-4653-5p hsa-miR-525-5p hsa-miR-4699-5p hsa-miR-1247-5p hsa-miR-3660 hsa-miR-496 hsa-miR-6797-3p hsa-miR-6883-5p hsa-miR-6730-3p hsa-miR-505-3p hsa-miR-4522 hsa-miR-146b-5p hsa-miR-6511a-3p hsa-miR-4708-5p hsa-miR-6501-3p hsa-miR-4680-3p hsa-miR-3198 hsa-miR-130a-3p hsa-miR-6731-5p
hsa-miR-4695-5p hsa-miR-506-5p hsa-miR-8085 hsa-miR-17-5p hsa-miR-888-3p hsa-miR-382-3p hsa-miR-6763-5p hsa-miR-3940-5p hsa-miR-5699-3p hsa-miR-4789-5p hsa-miR-6884-5p hsa-miR-4266 hsa-miR-329-5p hsa-miR-152-3p hsa-miR-4796-3p hsa-miR-548i hsa-miR-20b-5p hsa-miR-30c-5p hsa-miR-33b-5p hsa-miR-6771-5p hsa-miR-8081 hsa-miR-7161-5p hsa-miR-1193 hsa-miR-302d-3p hsa-miR-6857-5p
hsa-miR-1909-5p hsa-miR-223-5p hsa-let-7f-5p hsa-miR-106a-3p hsa-miR-145-3p hsa-miR-4648 hsa-miR-4328 hsa-miR-6841-3p hsa-let-7i-5p hsa-miR-4668-3p hsa-miR-7109-5p hsa-miR-6810-3p hsa-miR-204-5p hsa-miR-6742-5p hsa-miR-1255b-5p hsa-miR-5094 hsa-miR-10a-5p hsa-miR-4645-5p hsa-miR-6780b-3p hsa-miR-520c-3p hsa-miR-181a-5p hsa-miR-548l hsa-miR-4782-5p hsa-miR-423-3p hsa-miR-548n
hsa-miR-628-3p hsa-miR-4524a-3p hsa-miR-578 hsa-miR-548c-3p hsa-miR-518f-5p hsa-let-7f-1-3p hsa-miR-4684-5p hsa-miR-769-3p hsa-miR-6803-5p hsa-miR-3192-5p hsa-miR-6505-3p hsa-miR-92a-3p hsa-miR-454-3p hsa-miR-133a-5p hsa-miR-6837-3p hsa-miR-3689c hsa-miR-3609 hsa-miR-3942-3p hsa-miR-548ah-3p hsa-miR-4663 hsa-miR-6847-5p hsa-miR-7153-5p hsa-miR-371b-5p hsa-miR-4666a-5p hsa-miR-29b-3p
hsa-miR-559 hsa-miR-6849-3p hsa-miR-154-5p hsa-miR-6754-5p hsa-miR-6722-3p hsa-miR-98-3p hsa-miR-450a-2-3p hsa-miR-4423-5p hsa-miR-1298-3p hsa-miR-4514 hsa-miR-5010-5p hsa-miR-1207-5p hsa-miR-548o-5p hsa-miR-4504 hsa-miR-3150a-3p hsa-miR-6755-3p hsa-miR-6747-5p hsa-miR-192-5p hsa-miR-421 hsa-miR-6732-3p hsa-miR-376a-3p hsa-miR-552-3p hsa-miR-126-5p hsa-miR-5588-3p hsa-miR-6792-5p
hsa-miR-330-3p hsa-miR-6805-5p hsa-miR-7111-5p hsa-miR-4251 hsa-miR-503-5p hsa-miR-4271 hsa-miR-892c-5p hsa-miR-6836-5p hsa-miR-6720-5p hsa-miR-26a-1-3p hsa-miR-1185-2-3p hsa-miR-27b-5p hsa-miR-484 hsa-miR-6873-5p hsa-miR-6808-5p hsa-miR-302e hsa-miR-101-3p hsa-miR-33a-5p hsa-miR-615-3p hsa-miR-513b-5p hsa-miR-1910-3p hsa-miR-3916 hsa-miR-335-5p hsa-miR-602 hsa-let-7f-2-3p
hsa-miR-3123 hsa-miR-548ad-5p hsa-miR-6838-5p hsa-let-7a-2-3p hsa-miR-6129 hsa-miR-520d-5p hsa-miR-4441 hsa-miR-4277 hsa-miR-516b-5p hsa-miR-544b hsa-miR-8055 hsa-miR-548j-3p hsa-miR-3908 hsa-miR-372-5p hsa-miR-6778-5p hsa-miR-6748-5p hsa-miR-1911-5p hsa-miR-379-5p hsa-miR-5193 hsa-miR-30c-2-3p hsa-miR-4495 hsa-let-7b-3p hsa-miR-185-5p hsa-miR-155-5p hsa-let-7g-3p
hsa-miR-326 hsa-miR-1304-3p hsa-miR-4279 hsa-miR-2113 hsa-miR-2682-5p hsa-miR-6779-5p hsa-miR-132-3p hsa-miR-6511b-5p hsa-miR-744-3p hsa-miR-497-3p hsa-miR-92a-2-5p hsa-miR-219a-1-3p hsa-miR-517a-3p hsa-miR-5693 hsa-miR-7-5p hsa-miR-802 hsa-miR-2467-3p hsa-miR-500b-5p hsa-miR-5579-3p hsa-miR-665 hsa-miR-6780a-5p hsa-miR-5196-5p hsa-miR-510-3p hsa-miR-490-3p hsa-miR-6871-5p
hsa-miR-6512-3p hsa-miR-212-3p hsa-miR-518e-5p hsa-miR-504-5p hsa-let-7a-5p hsa-miR-571 hsa-miR-190a-3p hsa-miR-3197 hsa-miR-450a-1-3p hsa-miR-320e hsa-miR-302a-5p hsa-miR-3911 hsa-miR-30a-3p hsa-miR-6840-3p hsa-miR-378a-5p hsa-miR-6742-3p hsa-miR-495-3p hsa-miR-3133 hsa-miR-652-3p hsa-miR-4709-5p hsa-miR-5586-3p hsa-miR-149-3p hsa-miR-6088 hsa-miR-4507 hsa-miR-517b-3p
hsa-miR-3664-5p hsa-miR-6888-5p hsa-miR-4690-5p hsa-miR-99a-5p hsa-miR-6827-5p hsa-miR-8054 hsa-miR-517-5p hsa-miR-4314 hsa-miR-181b-2-3p hsa-miR-3620-3p hsa-miR-944 hsa-miR-140-5p hsa-miR-4261 hsa-miR-3690 hsa-miR-1252-3p hsa-miR-4421 hsa-miR-4651 hsa-miR-580-3p hsa-miR-23a-3p hsa-miR-6856-3p hsa-miR-6801-3p hsa-miR-4649-3p hsa-miR-520a-3p hsa-miR-6798-5p hsa-miR-4294
hsa-let-7a-3p hsa-miR-5589-5p hsa-miR-325 hsa-miR-4433a-3p hsa-miR-5683 hsa-miR-4306 hsa-miR-6777-5p hsa-miR-96-5p hsa-miR-764 hsa-miR-4769-5p hsa-miR-367-5p hsa-miR-545-3p hsa-miR-3155b hsa-miR-18b-5p hsa-miR-6864-3p hsa-miR-30b-3p hsa-miR-4526 hsa-miR-4763-3p hsa-miR-583 hsa-miR-1245b-3p hsa-miR-6754-3p hsa-miR-4689 hsa-miR-6856-5p hsa-miR-4659a-3p hsa-miR-6506-5p
hsa-miR-6812-5p hsa-miR-548aj-3p hsa-miR-6794-3p hsa-miR-7-2-3p hsa-miR-7973 hsa-miR-2278 hsa-miR-6887-5p hsa-miR-6879-5p hsa-miR-92b-3p hsa-miR-6858-5p hsa-miR-937-5p hsa-miR-4777-5p hsa-miR-6134 hsa-miR-3679-3p hsa-miR-320c hsa-miR-548w hsa-miR-4486 hsa-miR-1-3p hsa-miR-31-5p hsa-miR-3155a hsa-miR-1224-5p hsa-miR-184 hsa-miR-520b-3p hsa-miR-6750-5p hsa-miR-4768-3p
hsa-miR-8089 hsa-miR-1909-3p hsa-miR-3942-5p hsa-miR-6721-5p hsa-miR-1343-5p hsa-miR-516a-3p hsa-miR-6131 hsa-miR-603 hsa-miR-3689b-3p hsa-miR-557 hsa-miR-4700-5p hsa-miR-670-3p hsa-miR-3613-3p hsa-miR-20b-3p hsa-miR-542-5p hsa-miR-3149 hsa-miR-3944-5p hsa-miR-124-3p hsa-miR-296-5p hsa-miR-548f-5p hsa-miR-5692c hsa-miR-302c-5p hsa-miR-34a-3p hsa-miR-548v hsa-miR-4330
hsa-miR-4723-5p hsa-miR-7155-5p hsa-miR-4534 hsa-miR-892a hsa-miR-3910 hsa-miR-3658 hsa-miR-4510 hsa-miR-497-5p hsa-miR-4761-3p hsa-miR-19a-3p hsa-miR-301a-3p hsa-miR-1324 hsa-miR-92b-5p hsa-miR-4719 hsa-miR-4747-5p hsa-miR-4682 hsa-miR-1257 hsa-miR-4701-3p hsa-miR-519e-3p hsa-miR-4753-3p hsa-miR-942-3p hsa-miR-4742-3p hsa-miR-3680-3p hsa-miR-517c-3p hsa-miR-5689
hsa-miR-1249-5p hsa-miR-4420 hsa-miR-302c-3p hsa-miR-5100 hsa-miR-4256 hsa-miR-6795-5p hsa-miR-548ae-3p hsa-miR-3921 hsa-miR-3120-3p hsa-miR-4452 hsa-miR-30a-5p hsa-miR-4696 hsa-miR-4777-3p hsa-miR-519b-3p hsa-miR-516b-3p hsa-miR-146a-5p hsa-miR-5706 hsa-miR-6757-3p hsa-miR-4690-3p hsa-miR-30c-1-3p hsa-miR-6776-5p hsa-miR-4772-5p hsa-miR-1237-5p hsa-miR-181b-5p hsa-miR-642a-3p
hsa-miR-218-5p hsa-miR-4728-5p hsa-miR-8077 hsa-miR-1238-3p hsa-miR-6797-5p hsa-miR-493-5p hsa-miR-1226-5p hsa-miR-34a-5p hsa-miR-491-3p hsa-miR-181a-2-3p hsa-miR-892b hsa-miR-129-5p hsa-miR-24-3p hsa-miR-548b-5p hsa-miR-7974 hsa-miR-1299 hsa-miR-2110 hsa-miR-148b-3p hsa-miR-193b-3p hsa-miR-202-5p hsa-miR-4731-5p hsa-miR-485-5p hsa-miR-142-5p hsa-miR-548g-3p hsa-miR-1286
hsa-miR-449c-5p hsa-miR-34b-5p hsa-miR-548t-5p hsa-miR-6768-5p hsa-miR-873-3p hsa-miR-1827 hsa-miR-3611 hsa-miR-766-3p hsa-miR-1262 hsa-miR-3915 hsa-miR-671-5p hsa-miR-6765-5p hsa-miR-3125 hsa-miR-6739-5p hsa-miR-4644 hsa-miR-940 hsa-miR-597-3p hsa-miR-6751-5p hsa-miR-409-5p hsa-miR-4766-3p hsa-miR-342-5p hsa-miR-30e-3p hsa-miR-523-5p hsa-miR-6881-5p hsa-miR-4755-5p
hsa-miR-584-3p hsa-miR-4692 hsa-miR-18a-3p hsa-miR-6759-5p hsa-miR-5692a hsa-miR-8063 hsa-miR-548am-3p hsa-miR-6796-5p hsa-miR-4635 hsa-miR-4324 hsa-miR-5583-3p hsa-miR-548x-3p hsa-miR-551b-5p hsa-miR-450b-5p hsa-miR-371a-5p hsa-miR-6894-5p hsa-miR-2277-3p hsa-miR-661 hsa-miR-412-3p hsa-miR-939-3p hsa-miR-215-5p hsa-miR-5590-5p hsa-miR-519d-3p hsa-miR-372-3p hsa-let-7c-5p
hsa-miR-5011-5p hsa-miR-181b-3p hsa-miR-6781-5p hsa-miR-515-3p hsa-miR-4799-5p hsa-miR-424-5p hsa-miR-6510-5p hsa-miR-5008-5p hsa-miR-6758-5p hsa-miR-3927-3p hsa-miR-548av-3p hsa-miR-383-5p hsa-miR-4804-3p hsa-miR-6511a-5p hsa-miR-296-3p hsa-miR-548g-5p hsa-miR-130b-3p hsa-miR-4664-5p hsa-miR-4733-5p hsa-miR-548j-5p hsa-miR-510-5p hsa-miR-4641 hsa-miR-518d-5p hsa-miR-4524b-3p hsa-miR-548ap-5p
hsa-miR-4672 hsa-miR-1255a hsa-miR-6831-3p hsa-miR-6831-5p hsa-miR-198 hsa-miR-3150b-3p hsa-miR-4654 hsa-miR-548c-5p hsa-miR-539-5p hsa-miR-486-3p hsa-miR-30d-3p hsa-miR-6756-3p hsa-miR-4803 hsa-miR-4776-5p hsa-miR-15b-5p hsa-miR-4756-3p hsa-miR-302a-3p hsa-miR-4703-5p hsa-miR-548ar-5p hsa-miR-4770 hsa-miR-6794-5p hsa-miR-3668 hsa-miR-4517 hsa-miR-7106-5p hsa-miR-4785
hsa-miR-642b-3p hsa-miR-6501-5p hsa-miR-211-5p hsa-let-7b-5p hsa-miR-122-5p hsa-miR-519a-3p hsa-miR-5002-5p hsa-miR-3154 hsa-miR-6783-3p hsa-miR-214-3p hsa-miR-548bb-5p hsa-miR-6165 hsa-miR-4525 hsa-miR-1321 hsa-miR-1289 hsa-miR-4284 hsa-miR-5688 hsa-miR-204-3p hsa-miR-3918 hsa-miR-590-5p hsa-miR-10b-3p hsa-miR-4478 hsa-miR-4516 hsa-miR-548a-5p hsa-miR-548u
hsa-miR-4539 hsa-miR-6719-3p hsa-let-7e-5p hsa-miR-8067 hsa-miR-4693-5p hsa-miR-1267 hsa-miR-329-3p hsa-miR-6785-5p hsa-miR-25-3p hsa-miR-5685 hsa-miR-224-5p hsa-miR-548p hsa-miR-181c-5p hsa-miR-595 hsa-miR-504-3p hsa-miR-6804-5p hsa-miR-5006-3p hsa-miR-92a-1-5p hsa-miR-8087 hsa-miR-466 hsa-miR-4428 hsa-miR-195-5p hsa-miR-27b-3p hsa-miR-655-5p hsa-miR-410-3p
hsa-miR-6878-5p hsa-miR-619-5p hsa-miR-6870-5p hsa-miR-5698 hsa-miR-4728-3p hsa-miR-5093 hsa-miR-149-5p hsa-miR-6819-5p hsa-miR-4646-5p hsa-miR-5007-3p hsa-miR-4735-5p hsa-miR-4725-3p hsa-miR-6809-3p hsa-miR-19b-3p hsa-miR-939-5p hsa-miR-548ad-3p hsa-miR-337-3p hsa-miR-130a-5p hsa-miR-6885-5p hsa-miR-6820-5p hsa-miR-6799-5p hsa-miR-3619-3p hsa-miR-383-3p hsa-miR-526a-5p hsa-miR-4779
hsa-miR-522-5p hsa-miR-4751 hsa-miR-493-3p hsa-miR-5088-3p hsa-miR-6086 hsa-miR-219a-2-3p hsa-miR-106b-5p hsa-miR-4717-5p hsa-miR-548am-5p hsa-miR-6793-5p hsa-miR-95-5p hsa-miR-2117 hsa-miR-18a-5p hsa-miR-4744 hsa-miR-138-5p hsa-miR-6507-3p hsa-miR-6734-5p hsa-miR-4488 hsa-miR-181d-5p hsa-miR-1279 hsa-miR-6769b-5p hsa-miR-1185-1-3p hsa-miR-4309 hsa-miR-4318 hsa-miR-3689d
hsa-miR-7-1-3p hsa-miR-6769a-5p hsa-miR-15a-5p hsa-miR-488-5p hsa-miR-4797-5p hsa-miR-196a-3p hsa-miR-541-3p hsa-miR-3649 hsa-miR-302b-3p hsa-miR-197-3p hsa-miR-6509-3p hsa-miR-2115-5p hsa-miR-140-3p hsa-miR-4697-5p hsa-miR-887-5p hsa-miR-6881-3p hsa-miR-877-3p hsa-miR-744-5p hsa-miR-324-5p hsa-miR-4632-5p hsa-miR-6074 hsa-miR-100-3p hsa-miR-548d-5p hsa-miR-623 hsa-miR-4296
hsa-miR-374b-3p hsa-miR-3934-5p hsa-miR-608 hsa-miR-1296-5p hsa-miR-30b-5p hsa-miR-5692b hsa-miR-6815-5p hsa-miR-6822-5p hsa-miR-6780a-3p hsa-miR-378a-3p hsa-miR-4531 hsa-miR-125a-3p hsa-miR-17-3p hsa-miR-4458 hsa-miR-6734-3p hsa-miR-1200 hsa-miR-4500 hsa-miR-548an hsa-miR-3180-5p hsa-miR-93-5p hsa-miR-144-3p hsa-miR-7111-3p hsa-miR-6834-5p hsa-miR-6735-5p hsa-miR-548az-5p
hsa-miR-548ah-5p hsa-miR-4667-5p hsa-miR-6777-3p hsa-miR-451b hsa-miR-137-3p hsa-miR-761 hsa-miR-335-3p hsa-miR-3672 hsa-miR-3529-5p hsa-miR-4722-5p hsa-miR-33b-3p hsa-miR-649 hsa-miR-362-3p hsa-miR-3929 hsa-miR-760 hsa-miR-3925-5p hsa-miR-6735-3p hsa-miR-16-5p hsa-let-7c-3p hsa-miR-6127 hsa-miR-3175 hsa-miR-6833-5p hsa-miR-4789-3p hsa-miR-373-3p hsa-miR-6895-5p
hsa-miR-7160-5p hsa-miR-548e-5p hsa-miR-505-5p hsa-miR-520e-3p hsa-miR-6770-5p hsa-miR-620 hsa-miR-4739 hsa-miR-6132 hsa-miR-30d-5p hsa-miR-548ak hsa-miR-8485 hsa-miR-4699-3p hsa-miR-548y hsa-miR-4753-5p hsa-miR-107 hsa-miR-3121-3p hsa-miR-548ab hsa-miR-3122 hsa-miR-3935 hsa-miR-524-5p hsa-miR-31-3p hsa-miR-6513-5p hsa-miR-548ay-5p hsa-miR-6825-5p hsa-miR-5787
hsa-miR-625-5p hsa-miR-5703 hsa-miR-6852-5p hsa-miR-26a-5p hsa-miR-2355-5p hsa-miR-1251-5p hsa-miR-143-3p hsa-miR-1275 hsa-miR-6768-3p hsa-miR-6736-5p hsa-miR-7160-3p hsa-let-7g-5p hsa-miR-3153 hsa-miR-7162-3p hsa-miR-548as-5p hsa-miR-21-5p hsa-miR-103a-3p hsa-miR-6865-5p hsa-miR-4643 hsa-miR-455-3p hsa-miR-4536-3p hsa-miR-320a-3p hsa-miR-4721 hsa-miR-769-5p hsa-miR-520c-5p
hsa-miR-6788-5p hsa-miR-3685 hsa-miR-6737-5p hsa-miR-548aq-5p hsa-miR-3662 hsa-miR-5584-5p hsa-miR-6125 hsa-miR-4673 hsa-miR-6514-5p hsa-miR-4681 hsa-miR-4659b-3p hsa-miR-5004-5p hsa-miR-548au-5p hsa-miR-328-5p hsa-miR-6832-3p hsa-miR-3689a-3p hsa-miR-548aq-3p hsa-miR-4455 hsa-miR-3163 hsa-miR-3924 hsa-miR-4795-3p hsa-miR-4311 hsa-miR-3166 hsa-miR-6076 hsa-miR-3619-5p
hsa-miR-548av-5p hsa-miR-222-3p hsa-miR-1276 hsa-miR-3678-3p hsa-miR-376a-5p hsa-miR-4308 hsa-miR-942-5p hsa-miR-4263 hsa-miR-526b-3p hsa-miR-4316 hsa-miR-4270 hsa-miR-3178 hsa-miR-301b-3p hsa-miR-520d-3p hsa-miR-8064 hsa-miR-4434 hsa-miR-758-3p hsa-miR-6893-5p hsa-miR-1273h-5p hsa-miR-605-3p hsa-miR-7843-5p hsa-miR-5187-5p hsa-miR-194-5p hsa-miR-519a-5p hsa-miR-93-3p
hsa-miR-5590-3p hsa-miR-501-5p hsa-miR-877-5p hsa-miR-5582-5p hsa-miR-590-3p hsa-miR-100-5p hsa-miR-106a-5p hsa-miR-3666 hsa-miR-4436b-3p hsa-miR-7162-5p hsa-miR-34c-3p hsa-miR-548aj-5p hsa-miR-6889-5p hsa-miR-3144-5p hsa-miR-658 hsa-miR-5701 hsa-miR-219b-3p hsa-miR-20a-5p hsa-miR-4756-5p hsa-miR-7850-5p hsa-miR-4784 hsa-miR-4775 hsa-miR-519c-3p hsa-miR-548h-5p hsa-miR-6826-3p
hsa-miR-654-5p hsa-miR-124-5p hsa-miR-187-5p hsa-miR-3616-3p hsa-miR-195-3p hsa-let-7d-5p hsa-miR-873-5p hsa-miR-6805-3p hsa-miR-519c-5p hsa-miR-759 hsa-miR-1226-3p hsa-miR-508-5p hsa-miR-26a-2-3p hsa-miR-3919 hsa-miR-4432 hsa-miR-634 hsa-miR-577 hsa-miR-4642 hsa-miR-4716-3p hsa-miR-3913-5p hsa-miR-548x-5p hsa-miR-1294 hsa-miR-576-5p hsa-miR-7159-3p hsa-miR-6746-5p
hsa-miR-6513-3p
